Organism: Pseudomonas aeruginosa PAO1
Source: Gene Ontology annotations
Aspect: molecular function
Evidence codes: IBA biological aspect of ancestor; IEA electronic annotation

Genes annotated directly (1):
- guaA: enables, IEA; IBA

GO term: GMP synthase activity
Catalysis of the reaction: ATP + XMP + NH4+ = AMP + diphosphate + GMP + 2H+.
Identifier: GO:0003921
Parent terms: is a ligase activity, forming carbon-nitrogen bonds; part of GMP synthase (glutamine-hydrolyzing) activity
